Set: Increased Susceptibility To Endotoxin Shock MP:0008735
Species: Mus musculus
Database: Enrichr library MGI Mammalian Phenotype Level 4 2024
Set type: genes associated with a phenotype
Resource: http://www.informatics.jax.org/

Genes (68):
- Arrb2 (arrestin, beta 2)
- Ash1l (ASH1 like histone lysine methyltransferase)
- Atf2 (activating transcription factor 2)
- Bcr (BCR activator of RhoGEF and GTPase)
- C1qtnf4 (C1q and tumor necrosis factor related protein 4)
- C3ar1 (complement component 3a receptor 1)
- Casp12 (caspase 12)
- Cd96 (CD96 antigen)
- Cmklr1 (chemerin chemokine-like receptor 1)
- Dusp1 (dual specificity phosphatase 1)
- Dusp11 (dual specificity phosphatase 11 (RNA/RNP complex 1-interacting))
- Fes (Fes proto-oncogene, tyrosine kinase)
- Fos (Fos proto-oncogene, AP-1 transcription factor subunit)
- Gfi1 (growth factor independent 1 transcription repressor)
- Hnrnpd (heterogeneous nuclear ribonucleoprotein D)
- Hspa12a (heat shock protein family A (Hsp70) member 12A)
- Il10 (interleukin 10)
- Il1rn (interleukin 1 receptor antagonist)
- Il22 (interleukin 22)
- Il6st (interleukin 6 signal transducer)
- Jund (jun D proto-oncogene, AP-1 transcription factor subunit)
- Kcnj8 (potassium inwardly-rectifying channel, subfamily J, member 8)
- Lep (leptin)
- Lepr (leptin receptor)
- Lgals3bp (lectin, galactoside-binding, soluble, 3 binding protein)
- Lif (leukemia inhibitory factor)
- Marchf2 (membrane associated ring-CH-type finger 2)
- Mefv (Mediterranean fever)
- Mertk (MER proto-oncogene tyrosine kinase)
- Metrnl (meteorin, glial cell differentiation regulator-like)
- MIR146A
- Mir149 (microRNA 149)
- Mst1r (macrophage stimulating 1 receptor (c-met-related tyrosine kinase))
- Ncoa3 (nuclear receptor coactivator 3)
- Nlrc3 (NLR family, CARD domain containing 3)
- Nlrx1 (NLR family member X1)
- Nr4a1 (nuclear receptor subfamily 4, group A, member 1)
- Otc (ornithine transcarbamylase)
- Otud1 (OTU domain containing 1)
- Parg (poly (ADP-ribose) glycohydrolase)
- Pcsk1 (proprotein convertase subtilisin/kexin type 1)
- Pias1 (protein inhibitor of activated STAT 1)
- Pilra (paired immunoglobin-like type 2 receptor alpha)
- Procr (protein C receptor, endothelial)
- Ptgs1 (prostaglandin-endoperoxide synthase 1)
- Ptgs2 (prostaglandin-endoperoxide synthase 2)
- Rcan1 (regulator of calcineurin 1)
- Sectm1b (secreted and transmembrane 1B)
- Serpina6 (serine (or cysteine) peptidase inhibitor, clade A, member 6)
- Sigirr (single immunoglobulin and toll-interleukin 1 receptor (TIR) domain)
- Slc2a6 (solute carrier family 2 (facilitated glucose transporter), member 6)
- Slc37a2 (solute carrier family 37 (glycerol-3-phosphate transporter), member 2)
- Lat2 (linker for activation of T cells family, member 2)
- Slpi (secretory leukocyte peptidase inhibitor)
- Smpdl3b (sphingomyelin phosphodiesterase, acid-like 3B)
- Srxn1 (sulfiredoxin 1 homolog (S. cerevisiae))
- Stat3 (signal transducer and activator of transcription 3)
- Tbk1 (TANK-binding kinase 1)
- Thbd (thrombomodulin)
- Tia1 (cytotoxic granule-associated RNA binding protein 1)
- Tnf (tumor necrosis factor)
- Tnfaip8l2 (tumor necrosis factor, alpha-induced protein 8-like 2)
- Tnfrsf1a (tumor necrosis factor receptor superfamily, member 1a)
- Trafd1 (TRAF type zinc finger domain containing 1)
- Trem2 (triggering receptor expressed on myeloid cells 2)
- Treml1 (triggering receptor expressed on myeloid cells-like 1)
- Trim8 (tripartite motif-containing 8)
- Usp18 (ubiquitin specific peptidase 18)
